Set: increased t cell number
Species: Mus musculus (genes given as human orthologs)
Database: Harmonizome dataset MPO Gene-Phenotype Associations
Description: greater than normal T cell numbers (Mammalian Phenotype Ontology, MP_0005015)
Link: http://www.informatics.jax.org/searches/Phat.cgi?id=MP:0005015
Set type: phenotype
Association: gene-phenotype associations from phenotyping studies of knockout mice
Measurement: association by various assays depending on phenotype

Genes (304):
IL25, LECT2, APOE, RC3H1, ACE, VCAM1, LAT2, GRAP, ARL4D, PTPN13, PPIA, ENTPD7, THEMIS, KRAS, SIRT2, XRCC5, GALR2, FCMR, SMS, TLR2, HLA-A, TPP2, NFATC2, XRCC6, TIMMDC1,
TBK1, IL2, PLA2G2D, PEX3, DUSP10, FARSA, CDK6, BIRC3, MAPK14, CIITA, FOXP3, MTOR, THBS1, STK17B, LAG3, TNF, BCL2, LAT, CYBC1, RIGI, NEDD4, HLA-DOA, PDCD1LG2, ARID4A, S1PR1,
HP1BP3, SMC3, CDKN1A, NCKAP1L, NFATC1, PAX5, MMP9, RAG1, MIR181D, RUVBL2, CD4, PITX3, SPI1, RGS3, PPP5C, CSF1, CADM1, TCF3, CPAP, ACSL3, B2M, GRAP2, BCL10, CD247, SGPL1,
PPM1D, SOCS1, TOM1L2, CHST1, PI16, NDFIP1, IL9R, ACKR4, CHD2, ZNF175, NLRP3, TP53BP1, UNC93B1, CCR7, FASLG, BAX, IL6ST, POLB, GNAI2, IFNG, FAS, CCND3, TIPE2, CTLA4, FBXO7,
HELLS, ZC3H12D, TNFAIP3, ZEB1, NRAS, CD48, KLF13, SETD5, PRKDC, TAP1, CDKN2A, DEF6, MPG, RAG2, DGKZ, UNC13D, CYLD, SYK, B3GNT6, TNFSF12, RUNX1, SH2D1A, PRKCH, ARID5B, SGMS1,
NFKBIB, E2F1, IL2RB, BMF, TXNIP, ADGRB1, BLNK, BCL2L11, PRMT3, LAIR1, MMP19, ITGAL, LGALS9B, IL17A, TNFSF13B, DUSP4, ARID5A, REG3G, UBE2B, NFKB2, SLC39A3, LTBR, GADD45A, ITGAM, CCR2,
DCK, BCL11B, ITPKB, JAK3, WDTC1, SPNS2, SETDB1, E2F2, USP42, PAG1, CDKN1B, MIR155, PDCD1, CDK5RAP2, FFAR2, HLA-DQA1, E2F4, CCNB2, CARD11, SACK1G, HLA-DQB1, RNF168, DIAPH1, CDS2, CCR4,
TCF12, TGFB1, S1PR2, COL10A1, ABCG1, ITK, EPM2A, KCNJ12, WDR37, RRAS, NPY1R, TNFSF13, TWSG1, CRTAM, RASGRP1, IL2RA, PNP, SPTA1, ZC3H12A, PIK3C2A, IRF1, SYTL1, STAT1, ADRM1, FOXP2,
CORO1A, CD7, NCOA3, CCR6, CHD7, PAX1, RASSF5, CCR9, CD19, LRMDA, IL20RB, ADCYAP1, LYN, PRF1, TCF4, IL17F, SETD1A, IL10, RORC, ITGB2, AKAP9, PKNOX1, STK4, CBFB, CCR5,
PTTG1, ZAP70, ETS1, MAP4K5, IRF2, SIGLEC1, MAN2A1, MAML1, CTSV, HAVCR1, MYSM1, CD5, CLEC4G, IL13RA1, TNFRSF8, TBATA, RNASE10, SIT1, BBC3, TRIB2, BHLHE40, PTCRA, DLL1, CD3E, NFIL3,
PTPRC, MPZL2, CD8A, IL7R, VAV1, ANPEP, LCP2, RHOH, TNIP1, ABL1, BCL11A, IL15RA, ITGAD, NFKBIA, NOD2, VTCN1, CCL13, AIRE, TMEM98, ID3, GPR15, ESR1, PTPN22, CXCR2, XPNPEP1,
ZBTB7B, DNMT3B, TESPA1, DGKA, ASXL1, CDKN2C, BTK, IL17RA, IER3, FOS, CD40LG, JAK1, CTSE, IKZF1, TMEM127, ZP1, TNFRSF21, ATM, HMGN5, SCARF1, TNFRSF25, NOS2, CD74, TET2, FOXN1,
BACH2, EIF2B5, TBX21, CD274
